Organism: Homo sapiens
Source: ChEA3 tissue library, brain
Content: genes co-expressed with the factor in samples of this tissue

Co-expressed genes (300):
GNAI2P2, TTLL8, SEPHS2P1, TNFRSF9, CFAP69, AC013474.4, PARP15, TUBB8P1, GALR1, GGT6, TMEM236, SLC22A25, ENPP3, KCNK6, RP11-568K15.1, EFCAB3, CYSLTR1, RP11-688D15.2, EIF4EP4, PDE6A, AKR1B15, KLRD1, TCAF2, LRRC74B, TFAP2C,
ZC3H11D, THUMPD1, NIBAN3, SERAC1, LINC02898, TOGARAM2, ZNF665, C4orf36, RP11-10O17.1, TRMT112P6, PTGIR, RDH16, ZBTB8B, RP11-307A17.2, NDE1P2, KLRK1, IKZF3, TRIM72, HTN1, ALPK1, KCNE4, CTB-159G17.3, AC156455.2, MARCKSL1P2, PCDHA4,
CTCFL, ZNF333, MUC22, CABP4, ADH4, SEC14L6, ARHGAP15, RP11-749H20.3, PRRG4, RP5-1000K24.2, EPB41L4A, CCDC38, SCIN, DELEC1, NCMAP, RGPD5, RP11-153I24.5, PLIN5, RGR, STMND1, G6PC1, RP11-286N22.8, SLC5A5, SF3B1, RP11-515E23.1,
SACK1F, REXO1L1P, KIR3DX1, AGO3, ZNF969P, LY9, EYS, RP11-139K1.2, ZNF563, GTF2IP7, ZNF417, WDPCP, ASB3, ZNF774, TRIM73, LDHAL6CP, RPL21P66, RP11-490K7.4, UGT2A1, HTN3, OLA1P3, SCUBE3, HCAR1, ADGRE2, RASEF,
ANKLE1, SH2D3A, TRA2A, GABPB2, RPS2P45, TLCD2, FCAR, SLFN12L, PTBP2, CYP1A2, TMEM182, ZNF835, ACER1, UGT1A1, SPATA6L, F2RL3, MRPS17P1, POU2F3, TMEM212, TMEM105, NUGGC, WTIP, HTRA4, ACSM2A, RP11-460G11.2,
NXNL2, ADGRD2, ZNF286A, GK5, ZNF8, OCLN, KYNU, CCDC125, FCN1, HSD17B2, FAM227A, KCNA7, OPRD1, ZNF562, RP11-9J18.1, AGO1, RP1-76C18.1, GIPR, KCNE1, CCDC122, TCF23, CEPT1, SLC25A45, MR1, CTD-2554C21.2,
ZNF716, PPIEL, RPL7P10, ITK, HELB, AP1S3, RP11-484L7.2, ZBTB25, GADL1, PCDHA9, EYA3, AL354828.1, CHMP1B2P, CHP2, ZC3H12D, SLC37A2, ZDHHC15, RNF125, PIK3CG, NEURL3, GLYATL1B, TMEM154, IL2RB, CYB5R5, ATP6V0D2,
CSPG4P12, ADRB3, IYD, TAL1, ENO3, CA5A, C12orf56, AICDA, DYNAP, AP002962.1, ZNF713, NOS1, ZBTB43, GLYATL1P4, TRAPPC3L, SEPTIN14, CYP3A5, OR7D2, MOCOS, ATP8B3, CASP14, LETM2, LINC02694, SFTPB, CATSPERB,
CCL28, PLA2G7, TNFAIP8, CTC-281F24.3, IARS2P1, FCRL2, APOBEC3G, MEIOC, CYSLTR2, ZFHX4, CRACR2A, MEFV, AMD1P4, C5AR2, RP11-153M7.3, DNAH2, ZNF793, PTPN7, TMEM45B, SLC14A2, ST8SIA6, ACSM2B, NYAP2, TMEM232, AP006285.1,
AP006285.2, SAG, ZNF383, KLHL33, GFI1B, SERPINA10, DRC12, MZB1, HSP90AB7P, ZNF891, WHAMMP3, RANBP17, LAT2, POLR2J3, ACKR2, LRRC57, AKAP13, ZNF773, PGBD4, AL365202.1, ZNF554, KAT6B, C6orf132, FAM110D, MIDEAS,
DNAJB7, HPSE, CA5B, DAAM1, IQANK1, CA6, IL12RB1, ACOT11, PLAC8, CTD-2311M21.2, EIF3EP2, MDM4, DENND2C, LHFPL5, CIROZ, FBXO48, C1orf56, TAF8, FMO5, GAN, RP11-169L17.3, CTC-359D24.3, RSRC2, TBC1D32, DMRTA2,
LPAL2, STRN3, CTD-2206N4.4, PAN3, ATP10B, HNRNPA1P54, MYOZ1, DCDC1, SPN, TOR1AIP2, PABPC1P11, AL023806.1, NOX5, PHIP, FOXL2NB, CEACAM1, GSTO2, MDS2, MYCBPAP, CDH17, MPV17L, OPHN1, CFAP54, ORC4, CRX

Transcription factor: ZNF844 (zinc finger protein 844)
